Set: smg7
Species: Homo sapiens
Database: Harmonizome dataset GeneRIF Biological Term Annotations
Description: SMG7 nonsense mediated mRNA decay factor. This gene encodes a protein that is essential for nonsense-mediated mRNA decay (NMD); a process whereby transcripts with premature termination codons are targeted for rapid degradation by a mRNA decay complex. The mRNA decay complex consists, in part, of this protein along with proteins SMG5 and UPF1. The N-terminal domain of this protein is thought to mediate its association with SMG5 or UPF1 while the C-terminal domain interacts with the mRNA decay complex. This protein may therefore couple changes in UPF1 phosphorylation state to the degradation of NMD-candidate transcripts. Alternative splicing results in multiple transcript variants encoding distinct isoforms. [provided by RefSeq, Aug 2011] (NCBI Entrez Gene Database, 9887)
Set type: biological term
Association: gene-biological term associations from literature-supported statements describing functions of genes
Measurement: association by literature curation

Genes (4):
- CNOT8 (CCR4-NOT transcription complex subunit 8)
- SMG5 (SMG5 nonsense mediated mRNA decay factor)
- SMG7 (SMG7 nonsense mediated mRNA decay factor)
- UPF1 (UPF1 RNA helicase and ATPase)
